# rno-miR-23b

Organism: Rattus norvegicus
Source: miRecords validated targets

Validated targets (1):
- Smad3 (SMAD family member 3): PMID 21354414
